Organism: Homo sapiens
Source: miEAA, NPInter precursor

microRNAs (2):
- hsa-mir-181d
- hsa-mir-181c

microRNA set: RP11-483H11.1
